Organism: Homo sapiens
Source: Gene Ontology annotations
Aspect: biological process
Evidence codes: IDA direct assay; IEA electronic annotation; ISS sequence or structural similarity

Genes annotated directly (3):
- FBLN1 (fibulin 1): involved in, IDA (part of neuron) PMID:11238726
- FERMT1 (FERM domain containing kindlin 1): involved in, IEA
- KDF1 (keratinocyte differentiation factor 1): involved in, ISS; IEA

Further genes annotated to more specific terms (6):
- MIR16-1 (microRNA 16-1)
- MIR181A2 (microRNA 181a-2)
- MIR221 (microRNA 221)
- MIR222 (microRNA 222)
- MIR29B1 (microRNA 29b-1)
- TSC22D1 (TSC22 domain family member 1)

GO term: negative regulation of stem cell proliferation
Any process that stops, prevents or reduces the frequency, rate or extent of stem cell proliferation.
Identifier: GO:2000647
Parent terms: is a negative regulation of cell population proliferation; is a regulation of stem cell proliferation
Regulates: negatively regulates stem cell proliferation
Child terms with annotated genes: negative regulation of hematopoietic stem cell proliferation (3); negative regulation of mesenchymal stem cell proliferation (3)
